Defect of vertebral segmentation
Homo sapiens, Enrichr library DisGeNET

Set type: genes associated with a disease
Resource: https://www.disgenet.org

Genes (25):
- BMPER (BMP binding endothelial regulator)
- CHRNG (cholinergic receptor nicotinic gamma subunit)
- COG1 (component of oligomeric golgi complex 1)
- COL2A1 (collagen type II alpha 1 chain)
- DLL3 (delta like canonical Notch ligand 3)
- GDF6 (growth differentiation factor 6)
- GPC3 (glypican 3)
- GPC4 (glypican 4)
- HES7 (hes family bHLH transcription factor 7)
- HOXD13 (homeobox D13)
- HRAS (HRas proto-oncogene, GTPase)
- KRAS (KRas proto-oncogene, GTPase)
- LFNG (LFNG O-fucosylpeptide 3-beta-N-acetylglucosaminyltransferase)
- MESP2 (mesoderm posterior bHLH transcription factor 2)
- MYH3 (myosin heavy chain 3)
- NALCN (sodium leak channel, non-selective)
- NRAS (NRAS proto-oncogene, GTPase)
- NXN (nucleoredoxin)
- PAX1 (paired box 1)
- RIPPLY2 (ripply transcriptional repressor 2)
- ROR2 (ROR family WNT receptor 2)
- TBX6 (T-box transcription factor 6)
- TNNI2 (troponin I2, fast skeletal type)
- TNNT3 (troponin T3, fast skeletal type)
- TPM2 (tropomyosin 2)
